# AEBP1

Organism: Homo sapiens
Source: Harmonizome dataset Pathway Commons Protein-Protein Interactions
Set type: interacting protein
Association: protein-protein associations from low-throughput or high-throughput protein-protein interaction data
Measurement: association by data aggregation

AE binding protein 1. This gene encodes a member of carboxypeptidase A protein family. The encoded protein may function as a transcriptional repressor and play a role in adipogenesis and smooth muscle cell differentiation. Studies in mice suggest that this gene functions in wound healing and abdominal wall development. Overexpression of this gene is associated with glioblastoma. [provided by RefSeq, May 2013] (NCBI Entrez Gene Database, 165)

Genes (2):
- GRB2 (growth factor receptor bound protein 2)
- TCF3 (transcription factor 3)

Link: http://www.ncbi.nlm.nih.gov/gene/165
